discussion
Homo sapiens, Harmonizome dataset GeneRIF Biological Term Annotations

Set type: biological term
Association: gene-biological term associations from literature-supported statements describing functions of genes
Measurement: association by literature curation

Genes (75):
- SRY (sex determining region Y)
- HLA-B (major histocompatibility complex, class I, B)
- CFTR (CF transmembrane conductance regulator)
- NPR1 (natriuretic peptide receptor 1)
- TSC2 (TSC complex subunit 2)
- POLG (DNA polymerase gamma, catalytic subunit)
- PON1 (paraoxonase 1)
- PAH (phenylalanine hydroxylase)
- GH1 (growth hormone 1)
- SMARCAL1 (SNF2 related chromatin remodeling annealing helicase 1)
- CCDC8 (coiled-coil domain containing 8 subunit of 3M complex)
- CUL7 (cullin 7)
- ESR2 (estrogen receptor 2)
- CETP (cholesteryl ester transfer protein)
- SULT1A1 (sulfotransferase family 1A member 1)
- NR1H3 (nuclear receptor subfamily 1 group H member 3)
- CSF3R (colony stimulating factor 3 receptor)
- CYP21A2 (cytochrome P450 family 21 subfamily A member 2)
- TP53 (tumor protein p53)
- TMEM67 (transmembrane protein 67)
- DMP1 (dentin matrix acidic phosphoprotein 1)
- GNE (glucosamine (UDP-N-acetyl)-2-epimerase/N-acetylmannosamine kinase)
- SHBG (sex hormone binding globulin)
- NR3C1 (nuclear receptor subfamily 3 group C member 1)
- NPR2 (natriuretic peptide receptor 2)
- TSC1 (TSC complex subunit 1)
- ESR1 (estrogen receptor 1)
- APOA1 (apolipoprotein A1)
- EGF (epidermal growth factor)
- FOLH1 (folate hydrolase 1)
- APOL1 (apolipoprotein L1)
- SMIM3 (small integral membrane protein 3)
- CD14 (CD14 molecule)
- SOX9 (SRY-box transcription factor 9)
- SERPINE1 (serpin family E member 1)
- IGF1 (insulin like growth factor 1)
- PTPN22 (protein tyrosine phosphatase non-receptor type 22)
- IDH2 (isocitrate dehydrogenase (NADP(+)) 2)
- NPPC (natriuretic peptide C)
- MIF (macrophage migration inhibitory factor)
- CHRNA4 (cholinergic receptor nicotinic alpha 4 subunit)
- CTCF (CCCTC-binding factor)
- CRYGD (crystallin gamma D)
- TARDBP (TAR DNA binding protein)
- NPR3 (natriuretic peptide receptor 3)
- TERT (telomerase reverse transcriptase)
- MAPT (microtubule associated protein tau)
- AOX2P (aldehyde oxidase 2, pseudogene)
- MSTN (myostatin)
- H3-3A (H3.3 histone A)
- BCHE (butyrylcholinesterase)
- PRKCE (protein kinase C epsilon)
- CYP17A1 (cytochrome P450 family 17 subfamily A member 1)
- PRDM9 (PR/SET domain 9)
- F5 (coagulation factor V)
- ITGB3 (integrin subunit beta 3)
- SCN9A (sodium voltage-gated channel alpha subunit 9)
- CYP2C8 (cytochrome P450 family 2 subfamily C member 8)
- NPPB (natriuretic peptide B)
- SLC6A3 (solute carrier family 6 member 3)
- IDH1 (isocitrate dehydrogenase (NADP(+)) 1)
- ITGA2B (integrin subunit alpha 2b)
- MPO (myeloperoxidase)
- IL12B (interleukin 12B)
- VEGFA (vascular endothelial growth factor A)
- ACVR2B (activin A receptor type 2B)
- AHCY (adenosylhomocysteinase)
- CHRNA7 (cholinergic receptor nicotinic alpha 7 subunit)
- SCD (stearoyl-CoA desaturase)
- PLEC (plectin)
- BIRC5 (baculoviral IAP repeat containing 5)
- G6PD (glucose-6-phosphate dehydrogenase)
- LEP (leptin)
- NR1H2 (nuclear receptor subfamily 1 group H member 2)
- OBSL1 (obscurin like cytoskeletal adaptor 1)
